irregular astigmatism
Homo sapiens, Harmonizome dataset DISEASES Text-mining Gene-Disease Association Evidence Scores

Set type: disease
Association: gene-disease associations from automated text-mining of biomedical literature
Measurement: association by text-mining

Genes (20):
VSX1 NYX MATK DDT CHST6 FBXO7 DCLRE1C TGFBI STAP2 IRX2-DT IFITM2 DHX9 NMT1 LCK HSPG2 ZEB1 FLNA DPT CD59 CD68
